degenerative myopia
Mus musculus, Alliance of Genome Resources disease annotations

Excessive axial myopia associated with complications (especially posterior staphyloma and CHOROIDAL NEOVASCULARIZATION) that can lead to BLINDNESS.

Identifier: DOID:11829
Synonyms: degenerative myopias; Pathological Myopia; Pathological Myopias; progressive high (degenerative) myopia; progressive high myopia; Progressive Myopia
Parent terms: is a myopia; is a eye degenerative disease
Evidence codes: IEA electronic annotation; TAS traceable author statement

Associated genes (2):
- H2-Ab1 (histocompatibility 2, class II antigen A, beta 1): implicated via orthology, IEA based on HLA-DQB1 (Hsa)
- Lrp2 (low density lipoprotein receptor-related protein 2): implicated, TAS (Lrp2<tm1Tew>) PMID:26107939
